Organism: Homo sapiens
Source: Enrichr library GlyGen Glycosylated Proteins 2022
Set type: proteins carrying a glycan
Resource: https://www.glygen.org/

Genes (14):
ITGA5 CGB3 CGA CD4 UMOD TF LPA EGFR FSHB ITGB1 HGF NAGA KLK3 LTF

Gene list: G77252PU
